Organism: Homo sapiens
Source: Human Phenotype Ontology gene annotations

Genes with this phenotype in their diseases (6):
- LRPAP1 (LDL receptor related protein associated protein 1): myopia 23, autosomal recessive (OMIM:615431)
- LIM2 (lens intrinsic membrane protein 2): cataract 19 multiple types (OMIM:615277, 11/15)
- FBN1 (fibrillin 1): Marfan syndrome (OMIM:154700)
- CPSF1 (cleavage and polyadenylation specific factor 1): myopia 27 (OMIM:618827, 3/3)
- WDR26 (WD repeat domain 26): Intellectual disability-seizures-abnormal gait-facial dysmorphism syndrome (ORPHA:513456, frequent)
- SCO2 (synthesis of cytochrome C oxidase 2): myopia 6 (OMIM:608908, 2/2)

Phenotype: Increased axial length of the globe
Abnormal largeness of the eye with an axial length > 2.5 standard deviations from population mean.
Identifier: HP:0007800
Synonyms: Globe elongated; Increased axial globe length; Increased front to back length of eyeball
Parent terms: is a Abnormally large globe
